# urea transport

Organism: Gallus gallus
Source: Gene Ontology annotations
Aspect: biological process
Evidence codes: IBA biological aspect of ancestor

The directed movement of urea into, out of or within the cell. Urea is the water-soluble compound H2N-CO-NH2.

Genes annotated directly (1):
- UPK3A (uroplakin 3A): involved in, IBA

Further genes annotated to more specific terms (5):
LOC107051909, SLC14A2, AQP3, AQP10, AQP7

Identifier: GO:0015840
Parent terms: is a one-carbon compound transport; is a nitrogen compound transport
Child terms with annotated genes: urea transmembrane transport (5)
